# EXO1

Organism: Homo sapiens
Source: miEAA, NPInter mature

microRNAs (2):
- hsa-miR-362-5p
- hsa-miR-30e-3p
